# perikaryon

Organism: Homo sapiens
Source: Gene Ontology annotations
Aspect: cellular component
Evidence codes: EXP inferred from experiment; IBA biological aspect of ancestor; IDA direct assay; IEA electronic annotation; ISS sequence or structural similarity; NAS non-traceable author statement

The portion of the cell soma (neuronal cell body) that excludes the nucleus.

Genes annotated directly (27):
- TH (tyrosine hydroxylase): is active in, IBA | located in, ISS; IEA
- GHRH (growth hormone releasing hormone): is active in, IBA
- APP (amyloid beta precursor protein): located in, EXP PMID:10341243; IEA
- TMEM100 (transmembrane protein 100): located in, IDA PMID:23485812; IEA
- SYT11 (synaptotagmin 11): located in, EXP PMID:12925569; ISS; IEA
- SERPINI1 (serpin family I member 1): located in, EXP PMID:17040209; IEA
- CDK5R1 (cyclin dependent kinase 5 regulatory subunit 1): located in, EXP PMID:10604467; IEA
- CIB1 (calcium and integrin binding 1): located in, EXP PMID:21215777; IEA
- NEFM (neurofilament medium chain): located in, EXP PMID:18726912; IEA
- NPPA (natriuretic peptide A): located in, EXP PMID:30534047; IEA
- NAV2 (neuron navigator 2): located in, EXP PMID:18726912; IEA
- KCNE3 (potassium voltage-gated channel subfamily E regulatory subunit 3): located in, IDA PMID:12954870; IEA
- TMEM266 (transmembrane protein 266): located in, EXP PMID:25165868; IEA
- CTNND2 (catenin delta 2): located in, IDA PMID:22022388; IEA
- ADCYAP1 (adenylate cyclase activating polypeptide 1): is active in, IBA
- SMN1 (survival of motor neuron 1, telomeric): located in, IDA PMID:18093976; IEA
- FMR1 (fragile X messenger ribonucleoprotein 1): located in, EXP PMID:12417734; IDA PMID:15380484; IDA PMID:18093976; ISS; 1 more
- AZIN2 (antizyme inhibitor 2): located in, IDA PMID:19832840; IEA
- SLC1A1 (solute carrier family 1 member 1): located in, ISS (part of pyramidal neuron)
- C9orf72 (C9orf72-SMCR8 complex subunit): located in, EXP PMID:26174152; IDA PMID:26174152; ISS; IEA
- CNTNAP2 (contactin associated protein 2): located in, NAS PMID:19166515
- LRRK2 (leucine rich repeat kinase 2): located in, IDA PMID:17120249; ISS; IEA
- SCN1B (sodium voltage-gated channel beta subunit 1): located in, EXP PMID:14622265; ISS; IEA
- SLC5A7 (solute carrier family 5 member 7): is active in, IBA
- SORCS2 (sortilin related VPS10 domain containing receptor 2): located in, EXP PMID:28469074; IEA
- KCNB1 (potassium voltage-gated channel subfamily B member 1): located in, EXP PMID:24477962; ISS; IEA
- GIGYF2 (GRB10 interacting GYF protein 2): is active in, IBA | located in, IDA (part of hippocampus pyramidal layer; part of neuron) PMID:20670374; IEA

Genes annotated directly: located in, ISS; IEA (70):
ADAM11, ASTN2, ATOH7, CACNA1C, CPLX1, CPLX2, CPNE6, CRMP1, DBNL, DHX36, DIP2B, DLG2, DRP2, ELAVL4, FCHSD1, FLNA, FYN, FZD5, G3BP1, GAP43, GLRA1, GLRA3, GRIP1, HDAC6, KCNA1,
KCNA2, KCNB2, KCNC2, KCND2, KCNH1, KCNK1, KIF5A, LRIT3, LUZP1, LYPD6, MCRS1, MYO1D, NEURL1, NGFR, OLFM1, OPN4, OPRM1, PALS1, PI4K2A, PRPH, PTPRN, PTPRS, RACK1, RCVRN, RNF112,
ROGDI, RTN4R, RTN4RL1, RTN4RL2, RUFY3, SEMA4F, SEPTIN14, SEPTIN4, SHTN1, SIRT2, SLC2A3, SLC4A10, SLC8A2, SLC8A3, SYAP1, TIAM2, TRPM2, TTLL7, UBXN2A, ZPR1

Genes annotated directly: located in, IEA (53):
HPCA, MAP1B, DMWD, NAPA, DRD2, RGS7BP, BRD1, CNGA3, PENK, ENDOG, KLHL24, CACNA1F, NTSR1, NEUROG1, NDN, NPFF, WDFY3, PPP1CA, NCDN, EPM2A, ERCC8, PPP5C, CRYAB, AMIGO1, EPHA4,
SLC12A5, RGS8, TOP1, MAP2K1, CLCN2, KCNC3, PDE9A, ENO2, CHRNA10, GRIK2, ASS1, EFNA2, ASTN1, NPY, BGLAP, KNDC1, UCN, CDK5, GNRH1, CNR2, SLC17A8, DDN, SYNPO, TBC1D24, HTR5A,
CPNE5, ITGA1, OPRK1

Genes annotated directly: located in, ISS (4):
- CCR2 (C-C motif chemokine receptor 2)
- CRHBP (corticotropin releasing hormone binding protein)
- GRIK3 (glutamate ionotropic receptor kainate type subunit 3)
- NSMF (NMDA receptor synaptonuclear signaling and neuronal migration factor)

Identifier: GO:0043204
Parent terms: is a cellular anatomical structure; part of neuronal cell body
